Relations of Homo sapiens ABCB9 in MSigDB transcription factor motif sets, through Pathway Commons

ABCB9 has its expression controlled by E2F1; MYOD1; NHLH1; REPIN1; SP1; UBP1.